Organism: Mus musculus
Source: Gene Ontology annotations
Aspect: molecular function
Evidence codes: IDA direct assay

Genes annotated directly (1):
- Tra2b (transformer 2 beta): enables, IDA (occurs in testis) PMID:22194695

Further genes annotated to more specific terms (37):
Pabpc4 Pabpc1l Rn4.5s Syncrip Khdrbs2 Pan3 Pabpc4l Slirp Ddx3x Fmr1 Hnrnpdl Paip2 Khdrbs1 Pabpc6 Rbms2 Pabpc2 Larp4 Ppie Zc3h14 Pabpn1l Rbms3 Rbms1 Patl2 Elavl4 Paip2b
Eif4a3 Eif4a3l2 Hnrnpu Pnpt1 Eif4a3l1 Atxn1 Ddx1 Patl1 Pabpc1 Dazap1 Pabpn1 Mcrs1

GO term: poly-purine tract binding
Binding to a stretch of purines (adenine or guanine) in an RNA molecule.
Identifier: GO:0070717
Parent terms: is a single-stranded RNA binding
Child terms with annotated genes: poly(A) binding (29); poly(G) binding (10)
